LINC01391 (long independently transcribed non-coding RNA 1391)
Homo sapiens, LncTarD

Positively regulated targets (1):
- CTNNBIP1 (catenin beta interacting protein 1): Hepatocellular carcinoma, tumor growth(+);WNT/beta-catenin signaling pathway(+);cell proliferation(+);apoptosis process(-); PMID 31207322
